SPI1 (Spi-1 proto-oncogene)
Homo sapiens, ChEA3, ReMap ChIP-seq library

Content: genes near the strongest ChIP-seq peaks of the factor, merged over experiments

Putative targets (1454):
MIR4736, CAP1, MIR142, MIR4505, SH3BGRL3, TSPOAP1, CIITA, LAPTM5, CYTH4, RHOG, RN7SL391P, TNFRSF1A, MIR7846, TNFRSF1B, VAMP5, SOCS3, PTPN6, RNU7-1, TSPOAP1-AS1, SUPT4H1, C12orf57, LCP2, TXNIP, ZNF385A, TMSB4X,
STIM1, LINC01215, USP3, NEAT1, MIR4687, HCK, IL10RA, RNA5SP482, PLAU, IKZF1, SH2B3, PRKCD, ADRB2, RN7SL236P, PTPRJ-AS1, MIR4420, BTG2-DT, BTG2, RN7SL126P, ITGB2-AS1, LINC01816, CKS1B, MIR4258, SHC1, SYK,
RNF181, C10orf105, MIR6738, COTL1, ATN1, PGS1, PTP4A2, ADAMTS4, NDUFS2, PTPN1, FKBP2, VSIR, CASTOR1, RAC2, SLC6A6, CCDC106, BCL3, MIR4513, FLAD1, MAPKAPK2, UBC, VEGFB, CSK, PCBP1-AS1, CYBB,
DNAJC4, KLF16, MIR5188, RCSD1, SMAD3, ARHGDIB, ITGA5, TMEM91, MYCBP2, PIK3AP1, TRPT1, TGFB1, ZNF581, MIR200CHG, CD52, PIP4P1, NUDT22, MYH9, FGR, VAMP8, ZNF580, GGCX, OSM, RNU5F-1, PYGO2,
MIR200C, PPP1R14B, LINC01063, LINC01094, RNU6-487P, UBXN11, LINC01366, MIR223, IFNGR1, SLC35B2, RNU6-970P, NCF2, INPP5D, MIR141, SELPLG, DIPK1A, PNP, RARA, RNU6-560P, APEX1, OSGEP, LINC01353, LENEP, MIR6088, PPCDC,
ADORA3, TNIP1, MIR4647, ZFP36L2, ITGB2, LINC01126, U2AF2, RARA-AS1, PDE6H, NEK6, DENND3, PMAIP1, CORO1C, IL21R, ABHD17A, LRP1, CIRBP, PBXIP1, NRROS, RNA5SP124, PIGX, B9D2, MSL1, C10orf55, SENCR,
ANKRD13D, FCER1G, IL40, RELT, TMEM273, LINC01220, MIR612, RASSF2, RN7SL692P, RPS11, SNORD35B, VASP, TMC6, STAT6, IRF1, CD180, MIDN, RAB8A, NFKBIE, ZBTB7B, TMC8, MED11, MIR4530, IGF2R, LINC00656,
RTN2, PLCB3, RNU6-792P, HSP90AB1, PHF23, MIR150, PLEKHG2, RXFP4, SNORD35A, BMF-AS1, ZNF672, SNORD34, CD82, DUSP6, FPR3, SNORD33, PPM1N, USP39, GABARAP, SNORD32A, ITPR1, SORL1, ITPR1-DT, SH2D3C, IRF2BP2,
TMEM150A, RNU6-176P, ZFP36, LRRC25, CD55, LINC02580, ERCC1, BHLHE40-AS1, FOS, JSRP1, SH3BP5L, C2CD2L, OAZ1, RPL13A, IER5, POLR3GL, MIR3124, RNU5D-1, ANKRD34A, FOSB, RNU6-1274P, AFF1, CTSB, H2AX, NAB2,
FFAR2, SCARNA12, ICAM1, PIEZO1, SPN, TRIP10, RN7SL328P, FGD2, LYN, NR1D1, NEMP1, FTL, DENND2D, GPR108, KLHL33, PDE4A, BTBD19, SIGLEC9, GRK2, BHLHE40, SASH3, CDKN1A, INAFM2, CDC42BPG, CXCL16,
IFNAR2, LINC01800, ZMYND15, PEAK3, MIR6791, PTPRJ, MIDEAS, GPR132, PANDAR, DYNLT4, NRGN, DIAPH1, CDC37, FCGRT, VSIG2, LINC01089, RHOF, SETD1B, MEF2D, LINC01554, IL1A, DVL2, DUSP5, QPRT, RN7SL363P,
MIR3174, ZNF710, ITPKB-IT1, RGP1, GBA2, NBEAL2, LPAR5, SLAMF1, GLRX, TMSB10, TRABD2A, RN7SL174P, USF1, LTBR, CHI3L2, PLCG2, DPAGT1, FPR1, NAIF1, SLC25A25, ZNF784, RNF44, ENO2, PLCB2, ITPKB-AS1,
CRTC2, RNA5SP392, RFT1, SLC34A1, ITGB7, TUSC2, RASSF4, TMEM72-AS1, ALOX5AP, RNU6-390P, IL6R-AS1, RN7SL288P, LINC02205, TMBIM1, CDK9, JAML, MIR6853, CDHR2, MIR3960, TMEM151B, SH2D3A, TLN1, CREB3, TSTD1, MIR6737,
PFN3, MSMP, CD69, MIR1181, RNU6-927P, CLECL1, SLC35E1, LINC01154, IL6R, FURIN, HSH2D, ADAM19, LMO2, LINC01004, B4GALT3, GRK6, CCDC12, KDM6B, CIRBP-AS1, BCL11A, IRF2, EHD1, PSTPIP1, PCBP1, MIR8085,
ELP5, KMT2E, LINC01977, MLEC, RFTN1, ATP5F1D, SH3BP2, KMT2E-AS1, ACTR3, HYAL2, BMF, TMEM88, SIGLEC7, SEMA4A, RAPGEF1, MIR3189, AHNAK, ST14, STX6, MALAT1, BCL2A1, SIGLEC10, SMG9, RN7SL466P, TRIB1,
PHB2, ICAM4, KAT8, GPR18, CXCR4, PLK3, EMG1, MR1, CREB3L4, THEMIS2, S100A4, MIR4487, MIR5787, S100A3, PRKCB, CEP68, HMBS, PLEKHO2, VAV1, S100A5, CXXC5-AS1, RASSF1-AS1, F11R, PREX1, EHBP1L1,
RNU5E-6P, IRF5, ANKRD44-IT1, HJV, CTDNEP1, SLC39A1, SCAMP4, SCNN1A, OTULINL, DDIT4-AS1, UVRAG, CCDC69, ADAT3, ENO3, MIR6881, PFN1, LINC00184, ST3GAL2, FRMD8, RORC, ITPRIP, CYB5D1, ACRBP, FERMT3, FAM89B,
PER1, TRIM8, APOA2, C3, LRP1-AS, DENND4B, RN7SL684P, LINC02363, F12, MIR6747, FLT3LG, SPAG7, TBC1D14, TAGAP, VAMP2, DDIT4, CASP8, C2CD4D, LASP1, CDT1, ICAM5, SRSF5, CXXC5, NABP1, REXO1,
SNORA1B, GNAI2, ARF3, H4C5, RN7SL2, MAPKAPK3, ANKRD44, CBX8, ZNRD2, ZNRD2-DT, SLC7A6, TNFSF9, NTMT1, CISH, ARRB2, ZMIZ1, B4GALT1-AS1, RNU6-919P, PLXND1, TYROBP, TMEM109, MIR6864, ACTB, LTC4S, LINC01547,
MIR6865, MRPL4, PPM1M, RGS14, SLX9, CCM2, PIK3CD, MYL12B, TRAPPC14, CAPZB, ESYT1, BCKDK, ZC3H10, B4GALT1, TBC1D10C, LINGO3, MBNL1, PLEC, PTK2B, MRPL24, GM2A, LIX1L, ZMYND8, IL2RA, WNT10B,
TRIM35, RNU6-1238P, ZMIZ1-AS1, FLI1, SLC25A45, MIR4658, MIR3692, RARG, PIK3CD-AS1, KIF2C, GSK3A, S100A6, CCDC9B, EEF1G, LIMD1, RASSF1, FPGS, SPI1, FNBP1, PRCC, MAP3K5, ZMYND10-AS1, HCST, EDEM1, RNU6-1262P,
FIBP, DRC10, TPCN1, PDLIM7, PDLIM2, NFKBID, SPEN, TMEM132A, FCRLB, GSN-AS1, LYST, RHOQ, RAB11FIP1, ISG20L2, S1PR4, MYL6B, METTL25B, TWF2, MIR192, H2BC7, ERF, NOD2, ATP6V1E2, FBXL19, CCDC85B,
NLRP3, LRRC8D, HMGA1, FBXL19-AS1, H2AC7, TMEM107, TPD52L2, MIR324, SNORD118, TOMM40L, GNGT2, CBARP, SH3BP1, MIR194-2, MIR6835, RNU6-940P, MIR1208, CNR2, MIR6513, ABI3, KLF9, RPL41, DCUN1D3, LMNA, RHBDF2,
ERI2, MIR4645, PLEKHO1, MYD88, MACC1, UCP2, ABHD16B, CARNS1, CHIT1, KHDC4, MIR6774, GPR137, SERPINB9P1, NCOR2, PPM1J, ERAP2, FOSL2, GPR107, LYRM1, RNU7-181P, IZUMO4, FAM53B-AS1, WNT1, RNA5SP97, HMOX1,
MEX3A, TGFBR2, RN7SL380P, TRAF3IP3, RN7SL752P, PLCB2-AS1, HDAC3, ID3, RELL2, LAG3, GAL3ST4, PIK3R5, CD4, BAX, CAMK2G, LINC00870, MOB3A, PTTG1IP, ACAA1, C2orf68, H3C4, MT-TG, MT-ND3, MLF2, GAB2,
MT-CO3, HERPUD1, MT-TR, TUBA4B, MT-ND4L, PPFIBP2, SLC7A7, MT-ATP6, H2BC8, MRPL52, CLCF1, MT-ATP8, MT-TK, MIR5194, MT-ND4, ZC3HAV1, ZFP36L1, MATN1, SP110, RHOC, ESAM, H2AC8, MT-CO2, MT-TD, MT-TS1,
SMIM29, TRAJ11, PTPN22, RMI2, TRAJ12, TRAJ10, MIR1229, IRF8, CMKLR1, CASS4, RAB5C, DEF6, MIR5187, VKORC1, PTMS, BIK, MIR3615, STK40, NHERF1, OTULIN, TRAJ13, CTDSP1, AMN1, RASA3, LIF,
MT-CO1, MT-TY, MT-TC, MT-TN, MT-TA, VCL, TRAJ14, TRAJ9, MT-TW, NT5DC4, MT-TH, RIN3, RN7SKP193, HAPSTR1, LMAN2, DUSP10, MT-TS2, MT-TL2, GPR84, DGUOK-AS1, C9orf50, MT-ND5, PTGIR, PTMA, KLHL6-AS1,
STK4, STING1, STK4-DT, PPP1CA, RNU2-6P, LINC02288, SLC25A11, TRAJ16, MYB, SYNGR2, MT-ND2, TRAJ7, MT-TM, MT-TQ, MYL6, MBNL1-AS1, DNAJB12, SLC25A19, MT-TI, ARHGAP22, FAM174C, GDF15, DLG4, TAB2-AS1, TRAC,
CAT, CTSW, WDFY4, MYO1E, RN7SL341P, RNF167, LINC02332, C1orf162, FAM81A, TSPAN14, TRAJ17, TRAJ6, ETV3, TRAJ1, PELATON, SLC11A1, ZNF692, TRAJ2, TRAJ5, PTPN18, TRAJ4, TMBIM6, TRAJ3, RNU6-242P, MIR4632,
MIR4648, GLB1L, PKM, STK16, SF3B4, TRAJ18, MIR6883, PRDM1, MANBAL, MMP14, MT-ND1, MT-TL1, RFC2, DUSP22, TRAJ19, RAB44, FES, IL1B, TLCD1, IER2, EGR3, STX10, RAB5IF, NFAM1, SLC15A4,
NES, AKNA, MGAT1, PRSS8, SLC39A13, CHST11, FMNL3, MIR6782, TRAJ20, SSBP4, CD68, MIR194-2HG, SNORA48, SRC, NEK8, SNORA67, EIF4A1, TMEM131L, DBN1, RNU6-645P, SNORD10, TAFA3, LAMTOR4, KCNIP1, TET3,
MBP, TLR9, TRAJ21, NCK2, KIAA0513, NEDD9, SNHG15, MIR7152, BORCS6, TLR10, GRINA, JTB, CD22, CIC, RNU7-45P, CMIP, DUSP12, C19orf84, JUNB, FOSL1, CUEDC2, CCDC116, DHRS9, RREB1, MTCH1,
ARRB1, CEBPE, SUSD3, EFEMP2, PPARD, HYAL1, ZNF48, NDUFS8, RIPOR1, MIR3155A, FAM174B, RAB31, TRAJ22, CFAP58-DT, IQGAP1, SV2A, ZNF821, RN7SKP78, LINC01270, TAGLN2, SDF2L1, SSH3, SNORD4B, GASAL1, PLCL2,
ASAP1, MYB-AS1, SLC2A1-DT, RN7SL3, RNU6-522P, SNORD42A, STARD10, MIR4492, MT-ND6, ARAP1, CFAP58, RNU6-23P, SRSF9, SLC2A1, SMAD7, YDJC, MT-TE, DYNLL1, MT-CYB, ATG16L2, MT-RNR2, REPIN1, MIR5684, DGKZ, LINC02132,
MT-TV, SNORD4A, SERTAD2, IKBKE-AS1, SNORA9, RNA5SP478, CARINH, KLHL6, ARID5A, CFAP45, MIR4259, CTF1, MYL11, PRPF19, RNU6-968P, MIR7113, MTFR1L, IL10, DNMT1, S1PR2, CYRIA, DOK3, TRIM7, TRAJ23, GNA15,
RPS16, BCL2L15, KCNA2, RNU4ATAC14P, NEMF, RPS6KB2, ANKRD13A, GRB2, TBC1D10B, SMIM3, PELI3, RNU1-88P, CIDEB, LTB4R, SUPT5H, JARID2-AS1, ASIC1, KCNH4, MIR4691, DCAF11, MIR4669, KLF6, ABCB8, PPOX, ITPRIPL2,
MIR3678, TRAJ24, CATIP-AS1, CD93, USP4, ARMH1, MIR146B, NRL, MIR4322, CDC42, PMVK, GIT2, ACADVL, SMCO4, SCIMP, MIR4316, ATG9B, PSAP, TMEM53, ZSWIM6, SNORD42B, SNX20, MRPL11, ARHGAP30, SIGLEC14,
PFKFB3, PSD, YIF1B, PNKD, AAMP, UBTF, PDXP, NIT1, PFDN2, MPDU1, KCNK6, NUP98, CD300LB, SMG7-AS1, SMG7, PPP4C, PGAP2, SNORD17, RN7SKP211, LINC02576, SIGLEC5, MT-RNR1, GNG8, LTB4R2, MIR1244-1,
ACP5, APRT, MARK2, MIR26B, KCNN4, STOM, PAGR1, LINC01271, MIR1207, MT-TF, ARHGAP9, MT-TT, TRAJ25, RPL23A, PRSS53, CASC3, MIR6822, MIR190B, LOXL3, PLA2G15, HEXIM2, LTBP3, TRIM41, ZMYND10, MIR4638,
CCL22, MT-TP, ANO6, ALDH3B1, PRRT2, GPC2, ARHGEF17, RN7SKP249, TRAJ26, SLC43A3, SOCS1, MPEG1, MIR4425, MARCKSL1, RN7SL138P, ARF6, STAG3, BCL7C, H3C6, FAM78A, PLEK, SORBS3, CYRIB, TNNT1, LIM2,
CX3CR1, RNU6-497P, RETN, RBM17, RNU6-563P, TOMM34, RAB34, CD84, UBALD2, MIR4692, THEM5, S100A2, CFL1, KLHDC9, RNA5SP382, CFLAR-AS1, IRF2BPL, TRERNA1, CD14, PALD1, FBXL15, RN7SL42P, DCLRE1B, TPM3, IFNGR2,
HAMP, AP4B1, MRPL32, PSMA2, PHOSPHO1, RNU6-454P, DLEU2, HK2, MGME1, TRIM46, NIN, PCK2, SNX5, RNF216-IT1, RNU6-761P, MUS81, PELP1, RNU6-938P, CD44, DCST2, SNX10, LINC02265, DCST1, CTDSP2, ITGA7,
BLOC1S1, KRTCAP2, RN7SL499P, RDH5, VSIG4, MIEF1, HINFP, BCL6, MAZ, SPRED2, NSMCE1, JARID2, ARMC7, ZNF526, VIPR1, USF2, NECTIN4, DCTN4, DEDD2, MIR762, LINC03040, ALDOA, APBB1IP, H4C4, ADAMTSL4-AS1,
BEST4, GLTP, SLC35B1, CBR3-AS1, P2RY11, LINC01962, MIR3128, CTSE, ACTN4, SH3BP5, LINC01132, CBX4, SEMA3B-AS1, MYL4, MIR4750, HNRNPF, MNT, CD48, HEXIM1, ZNF775, DDA1, CD300E, AKIRIN2, MDS2, FKBP5,
LINC01814, FCHSD1, MIR4738, CD244, LMAN1L, SNORD105B, MIR548AC, ABHD8, SEMA3B, MIR661, GPR183, PIGR, SPOP, MIR301B, NOP9, DHRS1, CALHM3, UNK, ITGB1-DT, NDUFV2, LSR, LSP1, RNU6ATAC7P, TRAJ27, MIR193A,
GFOD1-AS1, TCIRG1, LRP10, MIR4674, HCRT, TGFBR1, SSH1, NALT1, MCAT, RNU7-169P, CD86, LINC01960, ATXN7L3, NOTCH1, RN7SL709P, MIR130B, AHDC1, DBI, C2orf76, TBC1D2B, TPP1, LYVE1, RPS6KB2-AS1, SNORD105, PDE8A,
MCL1, UPK2, LIF-AS1, CX3CL1, CSRNP1, SH2D7, TLCD5, CRIP3, CARD19, RN7SKP239, LYSMD2, TMOD2, MYL12A, DAO, TOR4A, DNAJB6, RN7SL600P, SCARNA2, ADORA2A, PIK3C2B, ZNF865, TEP1, MCEMP1, PPAN, TRAJ28,
ARHGEF12, PPAN-P2RY11, SERPINB1, ELF4, BCL9L, TREML2, PTPRCAP, ZDHHC7, SRXN1, CCND2-AS1, ZCWPW1, GGA1, ITGAX, MEPCE, ING4, NCOA7-AS1, RNASE1, ACSL1, TBX6, CHRAC1, CD63, RN7SL385P, RCN3, CD83, SEMA7A,
NDST1, HIC1, USP21, EEF2K, NDST1-AS1, ZNF217, MIF4GD, CKAP2L, MED29, C20orf181, ELL, MVP, SUSD6, TSSK3, FPR2, MIR3945, PHC2, RNASE6, ATF5, DEPP1, CCND2, C5AR2, PAF1, RALGDS, CD300C,
PPP3R1, IL4I1, RN7SL473P, NUP62, RN7SL441P, SEPTIN1, TBC1D22B, RN7SL278P, RN7SL798P, SNORD3J, PRG2, CD274, PRR7-AS1, GFOD1, MIR23A, FBXL14, PIK3CD-AS2, SENP3-EIF4A1, UNC93B1, PRR7, TNFSF8, H3-3B, TFEB, DPEP2, PRSS36,
MIR27A, LINC02354, POLD4, MIR5196, RNA5SP492, SESN2, PLAUR, DEDD, MIR24-2, TMEM217, ZNF516, TMCO6, ZSCAN20, LTA4H, LINC02574, FMNL1, AKT1S1, PNKP, PPP1R35, GPBAR1, ZNF516-DT, MIR3161, MUC1, BCAN, PIH1D1,
TBC1D17, MAT2A, CTU1, MYO9B, EGLN2, CLPB, NAT9, RPS14, GNB2, TRAJ29, DUS2, TNFRSF13C, LINC02362, MIR619, ALDH16A1, SENP3, PECAM1, MAG, SLC38A12, SNAI3, HAUS8, MOB1B, SRA1, CD74, MIR4751,
AP2S1, LFNG, WNK1, PHGR1, NRIP3, CPEB4, ARHGAP31-AS1, CTSZ, APBB3, RNF135, EPN1, RNU6-972P, SLC35A4, MIR7975, SCAMP2, PRDX1, GPX1, EIF3G, RNU6-194P, UCP3, ANGPTL6, GDI2, NCOA3, SQSTM1, MIR6831,
MIR29B2CHG, CCR1, RNU2-52P, DLGAP1-AS2, CYB561D2, UPK3A, CXCR5, AKR1A1, SMIM20, CASP2, KAZALD1, TAF10, CAMTA2, INO80C, MIR4321, CLIC4, DUSP1, ANKRD33B-AS1, CYP1B1, BCOR, MIR92B, CCR5, H2BC12, CD47, RN7SL535P,
H2AC12, TRAJ30, MARS1, NOD1, MIR3143, UFC1, NPRL2, PTPN7, SSTR3, IL4R, LINC01160, CCDC88B, ADAM8, TMEM212, CORO1B, RPL36A, RPL36A-HNRNPH2, BTK, NEURL3, MKNK2, DPEP3, HVCN1, TPST2, FCMR, NFATC3,
NCLN, SOS1, CDC42-IT1, MIR3945HG, PPP1R12C, N4BP1, RNU6-535P, C10orf95-AS1, GALK1, SEPHS2, CCDC88C, SLC61A1, TK2, MGAT4B, CKLF, SWAP70, MIR6758, CKLF-CMTM1, SEL1L3, LITAF, GPRIN3, ARPC4, MIR1827, CCL2, CCR6,
RASSF3, PRKAR1A, RN7SL470P, TRAPPC5, ARHGAP45, MTMR11, ARHGAP17, MIRLET7G, TADA3, ARPC4-TTLL3, RASSF5, RNU4ATAC15P, RAB25, LGALS1, MIR4725, TIGD3, TUBB4A, CAHM, DDX41, RPL35, QKI, MIR378I, P2RY6, MIR365B, PROCA1,
RNU1-38P, ARPC5L, MIR3188, NSL1
